# enlarged eye anterior chamber

Organism: Mus musculus
Source: Mouse Genome Informatics, Mammalian Phenotype annotations of single-gene genotypes

increased size of the space in the eye, filled with aqueous humor, and bounded anteriorly by the cornea and a small portion of the sclera and posteriorly by a small portion of the ciliary body, the iris, and part of the crystalline lens

Genes whose perturbation gives this phenotype (4):
- Col8a2 (collagen, type VIII, alpha 2): Col8a2<Aca23>/Col8a2<+> PMID:19578028; Col8a2<Aca23>/Col8a2<Aca23> PMID:19578028
- Sh3pxd2b (SH3 and PX domains 2B): Sh3pxd2b<nee>/Sh3pxd2b<nee> PMID:19669234
- Prss56 (serine protease 56): Prss56<glcr4>/Prss56<glcr4> PMID:21532570
- Pitx2 (paired-like homeodomain transcription factor 2): Pitx2<egl1>/Pitx2<egl1>

Identifier: MP:0009829
Synonyms: increased eye anterior chamber size
Parent terms: is a abnormal eye anterior chamber morphology
